pelvic
Homo sapiens, Harmonizome dataset GeneRIF Biological Term Annotations

Set type: biological term
Association: gene-biological term associations from literature-supported statements describing functions of genes
Measurement: association by literature curation

Genes (103):
- TIRAP (TIR domain containing adaptor protein)
- BAD (BCL2 associated agonist of cell death)
- BCL2L1 (BCL2 like 1)
- EGFR (epidermal growth factor receptor)
- FLT1 (fms related receptor tyrosine kinase 1)
- ZNF384 (zinc finger protein 384)
- CYP19A1 (cytochrome P450 family 19 subfamily A member 1)
- COL1A2 (collagen type I alpha 2 chain)
- COL1A1 (collagen type I alpha 1 chain)
- LHCGR (luteinizing hormone/choriogonadotropin receptor)
- CXCR4 (C-X-C motif chemokine receptor 4)
- PARP1 (poly(ADP-ribose) polymerase 1)
- AKT1 (AKT serine/threonine kinase 1)
- NGF (nerve growth factor)
- STAP2 (signal transducing adaptor family member 2)
- GSTM1 (glutathione S-transferase mu 1)
- TLR1 (toll like receptor 1)
- AFP (alpha fetoprotein)
- LAMC1 (laminin subunit gamma 1)
- CCN2 (cellular communication network factor 2)
- STAT1 (signal transducer and activator of transcription 1)
- TGFB1 (transforming growth factor beta 1)
- MMP2 (matrix metallopeptidase 2)
- TNXB (tenascin XB)
- ESR1 (estrogen receptor 1)
- CPA3 (carboxypeptidase A3)
- MET (MET proto-oncogene, receptor tyrosine kinase)
- TP53 (tumor protein p53)
- GSTT1 (glutathione S-transferase theta 1)
- FKRP (fukutin related protein)
- MMP9 (matrix metallopeptidase 9)
- CTNND1 (catenin delta 1)
- MAPK1 (mitogen-activated protein kinase 1)
- TERT (telomerase reverse transcriptase)
- TLR4 (toll like receptor 4)
- NPAT (nuclear protein, coactivator of histone transcription)
- ELN (elastin)
- PECAM1 (platelet and endothelial cell adhesion molecule 1)
- MED12 (mediator complex subunit 12)
- DAPK2 (death associated protein kinase 2)
- FOLH1 (folate hydrolase 1)
- VIPR1 (vasoactive intestinal peptide receptor 1)
- VIP (vasoactive intestinal peptide)
- BCL2 (BCL2 apoptosis regulator)
- PTGS2 (prostaglandin-endoperoxide synthase 2)
- PAX8 (paired box 8)
- GSTP1 (glutathione S-transferase pi 1)
- WT1 (WT1 transcription factor)
- APOA1 (apolipoprotein A1)
- HOXA13 (homeobox A13)
- CTSB (cathepsin B)
- IL1R2 (interleukin 1 receptor type 2)
- MPO (myeloperoxidase)
- WFDC2 (WAP four-disulfide core domain 2)
- CST3 (cystatin C)
- IL6 (interleukin 6)
- BRCA2 (BRCA2 DNA repair associated)
- SOD2 (superoxide dismutase 2)
- TPSAB1 (tryptase alpha/beta 1)
- CTSA (cathepsin A)
- PI3 (peptidase inhibitor 3)
- GDF15 (growth differentiation factor 15)
- MMP3 (matrix metallopeptidase 3)
- HGF (hepatocyte growth factor)
- MUC16 (mucin 16, cell surface associated)
- BAX (BCL2 associated X, apoptosis regulator)
- IFNG (interferon gamma)
- PCA3 (prostate cancer associated 3)
- CXCL12 (C-X-C motif chemokine ligand 12)
- BRCA1 (BRCA1 DNA repair associated)
- CDKN1A (cyclin dependent kinase inhibitor 1A)
- MAN1B1 (mannosidase alpha class 1B member 1)
- ENG (endoglin)
- VEGFA (vascular endothelial growth factor A)
- COL3A1 (collagen type III alpha 1 chain)
- CNTF (ciliary neurotrophic factor)
- TLR2 (toll like receptor 2)
- SERPINA1 (serpin family A member 1)
- HK2 (hexokinase 2)
- IL15 (interleukin 15)
- LOX (lysyl oxidase)
- NPY (neuropeptide Y)
- AURKA (aurora kinase A)
- CTNNB1 (catenin beta 1)
- FBLN5 (fibulin 5)
- LOXL1 (lysyl oxidase like 1)
- PLAUR (plasminogen activator, urokinase receptor)
- CCL3 (C-C motif chemokine ligand 3)
- LCN2 (lipocalin 2)
- HOXA11 (homeobox A11)
- MSLN (mesothelin)
- MMP1 (matrix metallopeptidase 1)
- NPY1R (neuropeptide Y receptor Y1)
- ELANE (elastase, neutrophil expressed)
- ESR2 (estrogen receptor 2)
- ESRRA (estrogen related receptor alpha)
- GPX1 (glutathione peroxidase 1)
- MAPK3 (mitogen-activated protein kinase 3)
- KLK3 (kallikrein related peptidase 3)
- CCL2 (C-C motif chemokine ligand 2)
- PSCA (prostate stem cell antigen)
- MFN2 (mitofusin 2)
- TRPV1 (transient receptor potential cation channel subfamily V member 1)
